intellectual developmental disorder with seizures and dysmorphic facies
Rattus norvegicus, Rat Genome Database disease ontology annotations

An autosomal dominant intellectual developmental disorder characterized by mildly impaired intellectual development, learning difficulties, and early-onset seizures that are well controlled by medication that has material basis in heterozygous mutation in the UNC13A gene on chromosome 19p13.

Identifier: DOID:0061254
Parent terms: is a autosomal dominant intellectual developmental disorder
Evidence codes: ISO sequence orthology

Genes annotated directly (1):
- Unc13a (unc-13 homolog A): ISO from OMIM
